EIF5AL1 (Homo sapiens): relations recorded in curated interaction databases

EIF5AL1 interacts with CIAO2B (BioGRID) [PMID 23891004]; CIT (BioGRID) [PMID 31586073]; DYRK2 (IntAct) [PMID 32707033]; EWSR1 (BioGRID) [PMID 24999758]; EZR (BioGRID) [PMID 26344197]; GAB2 (IntAct/BioGRID) [PMID 31980649]; HEXIM1 (BioGRID) [PMID 29845934]; KIF14 (BioGRID) [PMID 31586073]; KIF23 (BioGRID) [PMID 31586073]; KRT17 (BioGRID) [PMID 29859926]; MSN (BioGRID) [PMID 26344197]; MYCBP (BioGRID) [PMID 26344197]; PPIB (BioGRID) [PMID 26344197]; PRC1 (BioGRID) [PMID 31586073]; SH3GL3 (IntAct/BioGRID) [PMID 31980649]; TAGLN2 (BioGRID) [PMID 26344197]; TRIM25 (IntAct) [PMID 22810585]; TRIM67 (BioGRID) [PMID 36215168].